Organism: Homo sapiens
Source: Enrichr library DisGeNET
Set type: genes associated with a disease
Resource: https://www.disgenet.org

Genes (19):
LTBP4, FKTN, CAV3, LMNA, PLIN1, ANO5, AR, FRG1, DPM3, TCAP, FKRP, CAPN3, SGCD, CRPPA, SGCA, CIDEC, LIMS2, TTN, DMD

Gene set: Calf muscle hypertrophy
